Organism: Homo sapiens
Source: DisGeNET, all sources
Class: Disease or Syndrome

Score below 0.1, mostly text-mined (10):
AMY1A AMY1B AMY1C AVP CRH KRT7 NOS1 TAL1 SCLY IGAN1

Disease: Urinary incontinence of non-organic origin
UMLS: C0403670
